Organism: Caenorhabditis elegans
Source: GTRD 18.06
Method: at least one ChIP-seq meta-cluster of the factor in the promoter, -1000 to +100 bp from the transcription start site

Bound genes (96):
- ZK484.9 (ncRNA)
- T03F7.8 (ncRNA)
- mlcd-1 (Malonyl-CoA decarboxylase, mitochondrial)
- C28G1.2 (Serpin domain-containing protein)
- W03G11.t1 (tRNA-Lys)
- hach-1 (3-hydroxyisobutyryl-CoA hydrolase, mitochondrial)
- F38E11.14 (ncRNA)
- ZK484.10 (ncRNA)
- F55A11.13 (ncRNA)
- F17H10.t1 (tRNA-Gly)
- M02F4.t2 (tRNA-Glu)
- T02E1.9 (ncRNA)
- H09I01.2 (ncRNA)
- F57F5.7 (ncRNA)
- sre-23 (Serpentine Receptor, class E (Epsilon))
- B0334.12 (ncRNA)
- nhr-255 (Nuclear Hormone Receptor family)
- F17H10.8 (ncRNA)
- nmad-1 (DNA N6-methyl adenine demethylase)
- T06C12.16 (ncRNA)
- rpl-3 (Large ribosomal subunit protein uL3)
- gcy-33 (Soluble guanylate cyclase gcy-33;guanylate cyclase)
- C51F7.4 (ncRNA)
- spcs-3 (Signal peptidase complex subunit 3)
- D1046.11 (ncRNA)
- twk-5 (Potassium channel domain-containing protein)
- C46C2.8 (ncRNA)
- K11H12.13 (ncRNA)
- C14F11.14 (ncRNA)
- F46G11.19 (ncRNA)
- F15G9.t2 (tRNA-Ala)
- Y43F8C.22 (ncRNA)
- T19B4.8 (ncRNA)
- C04A2.t1 (tRNA-Leu)
- H09I01.4 (ncRNA)
- T13C5.6 (Phosphatidic acid phosphatase type 2/haloperoxidase domain-containing protein)
- C41C4.9 (uncharacterized protein)
- K11H12.8 (Growth hormone-inducible transmembrane protein;Ilv operon leader peptide;uncharacterized protein)
- F46G11.t1 (tRNA-Pro)
- D1046.t1 (tRNA)
- ZC455.t1 (tRNA-Ser)
- M01F1.9 (Arrestin_N domain-containing protein)
- F44E5.4 (Heat shock protein 70)
- C28G1.9 (ncRNA)
- ZK678.11 (ncRNA)
- K11H12.12 (ncRNA)
- sec-15 (Exocyst complex component 6)
- 21ur-13979 (ncRNA)
- C28G1.8 (ncRNA)
- K12H4.5 (uncharacterized protein)
- C51F7.3 (ncRNA)
- F15G9.t1 (tRNA-Ala)
- mrps-28 (Mitochondrial Ribosomal Protein, Small)
- T21B4.18 (ncRNA)
- ZK994.t2 (tRNA-Lys)
- ZK678.t1 (tRNA-Leu)
- W03C9.9 (ncRNA)
- F46G11.t2 (tRNA-Pro)
- C41C4.11 (ncRNA)
- mom-1 (Protein-serine O-palmitoleoyltransferase porcupine)
- C04A11.t1 (tRNA-Leu)
- M02F4.t1 (tRNA-Gly)
- C37A2.t1 (tRNA-Cys)
- F55A11.10 (ncRNA)
- T19B4.9 (ncRNA)
- F46G11.11 (ncRNA)
- cpr-9 (Peptidase C1A papain C-terminal domain-containing protein)
- chst-1 (Carbohydrate sulfotransferase chst-1)
- T21B4.t1 (tRNA-Ile)
- T03F7.14 (ncRNA)
- T21B4.19 (ncRNA)
- C04G6.12 (ncRNA)
- C27H6.5 (ncRNA)
- ZK643.9 (ncRNA)
- ZC455.14 (ncRNA)
- F29C4.t1 (tRNA-Arg)
- F44E5.5 (Heat shock protein 70)
- lev-9 (Protein lev-9)
- D1046.6 (ncRNA)
- rpl-15 (Large ribosomal subunit protein eL15)
- F55A11.11 (Phosphoglycerate mutase family protein)
- ears-2 (Nondiscriminating glutamyl-tRNA synthetase EARS2, mitochondrial)
- ZK994.7 (ncRNA)
- C41C4.15 (ncRNA)
- C04A2.11 (ncRNA)
- idhg-1 (Isocitrate dehydrogenase)
- T07H6.t2 (tRNA-Ala)
- wrt-3 (Warthog protein 3)
- K05C4.2 (Protein jagunal homolog)
- C27H5.9 (ncRNA)
- uncp-18 (Syntaxin-binding protein 1)
- F15G9.8 (ncRNA)
- F29C4.12 (ncRNA)
- C28G1.t1 (tRNA-Glu)
- F57F5.t1 (tRNA-Ile)
- ZK265.10 (ncRNA)

Factor: gmeb-2 (SAND domain-containing protein)
